# TAF6L

Organism: Homo sapiens
Source: Enrichr library BioPlex 2017
Set type: proteins that physically interact with the named protein or belong to its complex
Resource: http://bioplex.hms.harvard.edu/

Genes (19):
- KAT2A (lysine acetyltransferase 2A)
- TRRAP (transformation/transcription domain associated protein)
- TAF12 (TATA-box binding protein associated factor 12)
- SUPT3H (SPT3 homolog, SAGA and STAGA complex component)
- TAF5L (TATA-box binding protein associated factor 5 like)
- SUPT20H (SPT20 homolog, SAGA complex component)
- SUPT7L (SPT7 like, STAGA complex subunit gamma)
- HSPA8 (heat shock protein family A (Hsp70) member 8)
- KAT2B (lysine acetyltransferase 2B)
- TAF10 (TATA-box binding protein associated factor 10)
- TADA2B (transcriptional adaptor 2B)
- SPINT2 (serine peptidase inhibitor, Kunitz type 2)
- SGF29 (SAGA complex associated factor 29)
- TADA1 (transcriptional adaptor 1)
- STIP1 (stress induced phosphoprotein 1)
- ATXN7 (ataxin 7)
- TAF9 (TATA-box binding protein associated factor 9)
- TADA3 (transcriptional adaptor 3)
- TAF9B (TATA-box binding protein associated factor 9b)
